TRIM35 (Homo sapiens): relations recorded in curated interaction databases

TRIM35 interacts with ABCF3 (BioGRID) [PMID 33961781]; ADIPOQ (IntAct/BioGRID) [PMID 32296183]; AKTIP (IntAct/BioGRID) [PMID 28514442, 33961781]; ANTXR1 (BioGRID) [PMID 34285210]; APAF1 (BioGRID) [PMID 33961781]; ARAP3 (BioGRID) [PMID 33961781]; BANP (IntAct/BioGRID) [PMID 32296183]; CABP2 (IntAct/BioGRID) [PMID 32296183]; CDC42BPB (BioGRID) [PMID 33961781]; CDK11A (BioGRID) [PMID 33961781]; CHMP2A (IntAct/BioGRID) [PMID 28514442, 33961781]; CHTF18 (BioGRID) [PMID 33961781]; COL8A1 (IntAct/BioGRID) [PMID 32296183]; DIS3 (BioGRID) [PMID 33961781]; DNAAF5 (BioGRID) [PMID 33961781]; DTX2 (IntAct/BioGRID) [PMID 32296183]; EIF2AK2 (BioGRID) [PMID 33961781]; ENKD1 (IntAct/BioGRID) [PMID 32296183]; FGFR3 (IntAct) [PMID 32814053]; FNDC3B (IntAct/BioGRID) [PMID 32296183]; FOXK2 (BioGRID) [PMID 33961781]; GNMT (IntAct/BioGRID) [PMID 32296183]; GRIN2C (IntAct) [PMID 32814053]; GRN (IntAct) [PMID 32814053]; HNRNPA2B1 (BioGRID) [PMID 32296183].
TRIM35 interacts with HSPA14 (IntAct/BioGRID) [PMID 28514442]; HTT (IntAct) [PMID 32814053]; IGFN1 (IntAct/BioGRID) [PMID 32296183]; KANK2 (IntAct/BioGRID) [PMID 32296183]; KDM5C (IntAct/BioGRID) [PMID 28514442, 33961781]; KIF1A (IntAct/BioGRID) [PMID 28514442]; KIF1B (IntAct) [PMID 32814053]; KLHL11 (IntAct/BioGRID) [PMID 28514442]; LCK (IntAct/BioGRID) [PMID 32296183]; LIMD1 (IntAct/BioGRID) [PMID 28514442, 33961781]; LIMK2 (IntAct/BioGRID) [PMID 28514442, 33961781]; LMO1 (IntAct/BioGRID) [PMID 32296183]; MGAT5B (BioGRID) [PMID 32296183]; MKS1 (IntAct/BioGRID) [PMID 28514442, 33961781]; MTA2 (IntAct/BioGRID) [PMID 28514442, 33961781]; MYO1F (IntAct/BioGRID) [PMID 28514442]; NAB2 (BioGRID) [PMID 33961781]; NRF1 (IntAct/BioGRID) [PMID 32296183]; OTUD5 (IntAct/BioGRID) [PMID 28514442, 33961781]; OXSR1 (BioGRID) [PMID 33961781]; PAN2 (BioGRID) [PMID 23105109]; PARD6B (IntAct/BioGRID) [PMID 32296183]; PDCD5 (IntAct/BioGRID) [PMID 32296183]; PDXDC1 (BioGRID) [PMID 33961781]; PHF24 (IntAct/BioGRID) [PMID 32296183].
TRIM35 interacts with PIAS1 (IntAct/BioGRID) [PMID 28514442]; PKM (BioGRID) [PMID 25263439]; PPP2CA (IntAct/BioGRID) [PMID 32296183]; PPP2R1B (IntAct/BioGRID) [PMID 28514442, 33961781]; PPP2R2A (BioGRID) [PMID 33961781]; PPP2R2D (IntAct/BioGRID) [PMID 28514442, 33961781]; PRKAB2 (IntAct/BioGRID) [PMID 32296183]; PRKN (IntAct) [PMID 32814053]; PRR20A (BioGRID) [PMID 32296183]; PRR20B (BioGRID) [PMID 32296183]; PRR20C (BioGRID) [PMID 32296183]; PRR20D (IntAct/BioGRID) [PMID 32296183]; PRR20E (BioGRID) [PMID 32296183]; QARS1 (IntAct/BioGRID) [PMID 32296183]; RAD17 (BioGRID) [PMID 33961781]; RGL3 (BioGRID) [PMID 33961781]; RGPD5 (BioGRID) [PMID 33961781]; RGPD6 (BioGRID) [PMID 33961781]; RNF11 (IntAct) [PMID 32814053]; RNF31 (BioGRID) [PMID 33961781]; SAE1 (BioGRID) [PMID 33961781]; SAMD1 (BioGRID) [PMID 33961781]; SHC3 (IntAct/BioGRID) [PMID 32296183]; SMAD1 (BIND) [PMID 15761153]; SMAD2 (BIND) [PMID 15761153].
TRIM35 interacts with SMAD3 (BIND) [PMID 15761153]; SMAD4 (BIND) [PMID 15761153]; SMARCB1 (IntAct/BioGRID) [PMID 32296183]; SMURF1 (BIND) [PMID 15761153]; SPRED1 (IntAct) [PMID 32814053]; SSH3 (BioGRID) [PMID 33961781]; TCEANC (IntAct/BioGRID) [PMID 32296183]; TCF7L2 (BioGRID) [PMID 33961781]; TIGAR (BioGRID) [PMID 35421414]; TRAPPC2L (BioGRID) [PMID 33961781]; TRAPPC6A (IntAct/BioGRID) [PMID 32296183]; TRIM10 (IntAct/BioGRID) [PMID 26186194, 28514442, 32296183, 33961781]; TRIM11 (IntAct/BioGRID) [PMID 22493164]; TRIM5 (BioGRID) [PMID 16775307]; TRIM55 (BioGRID) [PMID 31391242]; TRIM63 (BioGRID) [PMID 31391242]; TSG101 (IntAct/BioGRID) [PMID 19549727]; TSSK3 (IntAct/BioGRID) [PMID 32296183]; UBE2D1 (IntAct/BioGRID) [PMID 19549727]; UBE2D2 (IntAct/BioGRID) [PMID 19549727]; UBE2D3 (IntAct/BioGRID) [PMID 19549727]; UBE2D4 (IntAct/BioGRID) [PMID 19549727]; UBE2K (IntAct/BioGRID) [PMID 19549727, 32296183, 32814053]; UBE2U (IntAct/BioGRID) [PMID 19690564]; UBE2W (IntAct/BioGRID) [PMID 19549727].
TRIM35 interacts with UBQLN1 (IntAct) [PMID 32814053]; USP2 (BioGRID) [PMID 23105109]; USP34 (BioGRID) [PMID 33961781]; USP49 (BioGRID) [PMID 23105109]; USP7 (IntAct/BioGRID) [PMID 28514442]; VPS33A (BioGRID) [PMID 33961781]; VPS41 (BioGRID) [PMID 33961781]; VWA5B2 (BioGRID) [PMID 33961781]; WDR20 (IntAct/BioGRID) [PMID 28514442, 33961781]; WFS1 (IntAct) [PMID 32814053]; ZMYM2 (IntAct/BioGRID) [PMID 28514442]; ZNF410 (IntAct/BioGRID) [PMID 32296183].